Gene list: Fenofibrate
Species: Homo sapiens
Database: Harmonizome dataset CTD Gene-Chemical Interactions
Description: A chlorobenzophenone that is (4-chlorophenyl)(phenyl)methanone substituted by a [2-methyl-1-oxo-1-(propan-2-yloxy)propan-2-yl]oxy group at position 1 on the phenyl ring. (Chemical Entities of Biological Interest Ontology, CHEBI_5001)
Link: http://ctdbase.org/detail.go?type=chem&acc=D011345
Set type: chemical
Association: gene-chemical associations by manual literature curation
Measurement: association by literature curation

Genes (83):
- TYR (tyrosinase)
- APOC3 (apolipoprotein C3)
- PSEN1 (presenilin 1)
- ACSL1 (acyl-CoA synthetase long chain family member 1)
- APOA1 (apolipoprotein A1)
- TNF (tumor necrosis factor)
- A1BG (alpha-1-B glycoprotein)
- CX3CL1 (C-X3-C motif chemokine ligand 1)
- CRAT (carnitine O-acetyltransferase)
- NFKBIA (NFKB inhibitor alpha)
- GATA4 (GATA binding protein 4)
- IL12B (interleukin 12B)
- HADHB (hydroxyacyl-CoA dehydrogenase trifunctional multienzyme complex subunit beta)
- ADIPOQ (adiponectin, C1Q and collagen domain containing)
- KRT8 (keratin 8)
- ATP2A2 (ATPase sarcoplasmic/endoplasmic reticulum Ca2+ transporting 2)
- PRKAA1 (protein kinase AMP-activated catalytic subunit alpha 1)
- CPT2 (carnitine palmitoyltransferase 2)
- PCNA (proliferating cell nuclear antigen)
- NR1I2 (nuclear receptor subfamily 1 group I member 2)
- RELA (RELA proto-oncogene, NF-kB subunit)
- SMAD4 (SMAD family member 4)
- CCL5 (C-C motif chemokine ligand 5)
- FGF21 (fibroblast growth factor 21)
- PON1 (paraoxonase 1)
- ABCA1 (ATP binding cassette subfamily A member 1)
- MKI67 (marker of proliferation Ki-67)
- CAT (catalase)
- NR4A1 (nuclear receptor subfamily 4 group A member 1)
- ALB (albumin)
- ECH1 (enoyl-CoA hydratase 1)
- GSTP1 (glutathione S-transferase pi 1)
- CYP2C8 (cytochrome P450 family 2 subfamily C member 8)
- NR1H3 (nuclear receptor subfamily 1 group H member 3)
- NFATC4 (nuclear factor of activated T cells 4)
- CCL2 (C-C motif chemokine ligand 2)
- F2 (coagulation factor II, thrombin)
- NR0B2 (nuclear receptor subfamily 0 group B member 2)
- CASP3 (caspase 3)
- IL1B (interleukin 1 beta)
- MITF (melanocyte inducing transcription factor)
- EDN1 (endothelin 1)
- F7 (coagulation factor VII)
- MMP2 (matrix metallopeptidase 2)
- BCKDK (branched chain keto acid dehydrogenase kinase)
- SCARB1 (scavenger receptor class B member 1)
- ANXA3 (annexin A3)
- PCSK9 (proprotein convertase subtilisin/kexin type 9)
- MMP7 (matrix metallopeptidase 7)
- MMP9 (matrix metallopeptidase 9)
- IL6 (interleukin 6)
- NOS3 (nitric oxide synthase 3)
- CD40LG (CD40 ligand)
- SLC25A4 (solute carrier family 25 member 4)
- PRKAG1 (protein kinase AMP-activated non-catalytic subunit gamma 1)
- BDH1 (3-hydroxybutyrate dehydrogenase 1)
- TGFB1 (transforming growth factor beta 1)
- NR1H2 (nuclear receptor subfamily 1 group H member 2)
- DECR1 (2,4-dienoyl-CoA reductase 1)
- NFKB1 (nuclear factor kappa B subunit 1)
- CRP (C-reactive protein)
- NR1I3 (nuclear receptor subfamily 1 group I member 3)
- PLA2G7 (phospholipase A2 group VII)
- SEMA6B (semaphorin 6B)
- ETFDH (electron transfer flavoprotein dehydrogenase)
- KRT18 (keratin 18)
- IFNG (interferon gamma)
- MMP1 (matrix metallopeptidase 1)
- PRKAB1 (protein kinase AMP-activated non-catalytic subunit beta 1)
- HADHA (hydroxyacyl-CoA dehydrogenase trifunctional multienzyme complex subunit alpha)
- ABCB1 (ATP binding cassette subfamily B member 1)
- AKR1B10 (aldo-keto reductase family 1 member B10)
- APOB (apolipoprotein B)
- SMAD3 (SMAD family member 3)
- APP (amyloid beta precursor protein)
- JUN (Jun proto-oncogene, AP-1 transcription factor subunit)
- CCND1 (cyclin D1)
- ACAA2 (acetyl-CoA acyltransferase 2)
- NFE2L2 (NFE2 like bZIP transcription factor 2)
- PPARA (peroxisome proliferator activated receptor alpha)
- STK11 (serine/threonine kinase 11)
- ABCB11 (ATP binding cassette subfamily B member 11)
- LPL (lipoprotein lipase)
